GO term: MICOS complex
Species: Drosophila melanogaster
Database: Gene Ontology annotations
Description: Mitochondrial inner membrane complex involved in maintenance of crista junctions, inner membrane architecture, and formation of contact sites to the outer membrane. In Saccharomyces cerevisiae the complex has six subunits: MIC10, MIC12, MIC19, MIC26, MIC27, and MIC60.
Identifier: GO:0061617
Synonyms: Fcj1 complex; MINOS complex; mitochondrial contact site and cristae organizing system; MitOS complex
Parent terms: is a inner mitochondrial membrane protein complex
Aspect: cellular component
Evidence codes: IBA biological aspect of ancestor; IDA direct assay; IEA electronic annotation; IGI genetic interaction; IMP mutant phenotype; IPI physical interaction; ISS sequence or structural similarity; NAS non-traceable author statement

Genes annotated directly (11):
- CG12479 (uncharacterized protein): part of, NAS PMID:38253420; IEA; ISS
- CG13564 (uncharacterized protein): part of, NAS PMID:38253420; IEA; ISS
- CG14929 (uncharacterized protein): part of, IBA; IEA
- CG15296 (uncharacterized protein): part of, IBA; IEA
- CG41128 (uncharacterized protein): part of, IDA PMID:38253420; IPI with Mitofilin, QIL1 PMID:38253420; NAS PMID:38253420; IEA
- CG43327 (uncharacterized protein): part of, IBA
- CG43328 (uncharacterized protein): part of, IBA; IEA
- Chchd3 (Coiled-coil-helix-coiled-coil-helix domain containing 3): part of, IGI with CG41128 PMID:38253420; NAS PMID:38253420; IBA
- Mic26-27 (MICOS subunit 26/27): part of, IMP PMID:32439808; IGI with CG41128 PMID:38253420; NAS PMID:38253420; IEA; 1 more
- Mitofilin (mitofilin): part of, IDA PMID:32439808; IDA PMID:38253420; NAS PMID:38253420; IBA
- QIL1 (QIL1): part of, IDA PMID:38253420; IGI with CG41128 PMID:38253420; NAS PMID:38253420; IBA
